Gene set: Paratuberculosis
Species: Homo sapiens
Database: Enrichr library DisGeNET
Set type: genes associated with a disease
Resource: https://www.disgenet.org

Genes (27):
AOC3, ARSA, C1R, C3, F2, FN1, GGT2P, GGTLC3, GGTLC4P, GGTLC5P, GSN, IBD5, IDO1, IL10, INS, LYZ, MYD88, NOD2, SGSM3, SLC11A1, SLC22A4, SLC30A10, SLC30A8, ST18, TF,
TLR2, TLR4
